Organism: Mus musculus
Source: Gene Ontology annotations
Aspect: biological process
Evidence codes: ISO sequence orthology

Genes annotated directly (1):
- Sv2a (synaptic vesicle glycoprotein 2a): involved in, ISO

Further genes annotated to more specific terms (12):
Abat, Gabbr1, Grik1, Hrh3, Htr1a, Htr1b, Htr2c, Htr6, Ntsr1, P2rx7, Slc6a1, Trh

GO term: regulation of gamma-aminobutyric acid secretion
Any process that modulates the frequency, rate or extent of the regulated release of gamma-aminobutyric acid.
Identifier: GO:0014052
Synonyms: regulation of GABA secretion
Parent terms: is a regulation of organic acid transport; is a regulation of secretion; is a regulation of amino acid transport
Regulates: regulates gamma-aminobutyric acid secretion
Child terms with annotated genes: negative regulation of gamma-aminobutyric acid secretion (6); positive regulation of gamma-aminobutyric acid secretion (7)
